Organism: Rattus norvegicus
Source: miEAA, GO Annotations indirect mature

microRNAs (2):
rno-miR-139-5p, rno-miR-181d-3p

microRNA set: microtubule associated complex (GO:0005875)
